Organism: Homo sapiens
Source: ChEA3 tissue library, urinary
Content: genes co-expressed with the factor in samples of this tissue

Co-expressed genes (299):
GMIP, TICAM1, PLP2, MICALL1, PRICKLE3, EPHA2, PLEC, PEDS1-UBE2V1, PLCB3, MYO9B, NIBAN2, TRIM25, DPP9, LASP1, TMEM185B, BAIAP2L1, KCNN4, RP11-1166P10.1, EFHD2, GPR39, TBC1D2, TRAF3, CGB7, MYD88, TAP2,
TRIM62, RPS6KA4, ITPR3, FOSL1, SLC9A1, BCL9L, PABPC1, PAK2, ABC13-47488600E17.1, DTX2, FCHSD1, QSOX1, MYOF, ARHGAP23, PATL1, PLEKHN1, LMNA, GRIN2D, SERTAD2, PCNX3, CEMIP2, FLII, PLXNA1, CCDC9B, DEF6,
TMEM184B, PIAS3, PPP1R13L, USB1, NOL6, MBOAT7, MFSD2A, DNAJC5, LPCAT4, KRT80, SRC, CTB-60B18.22, KRT19, B4GALT1, GPRC5A, RAP2B, AC006987.4, VANGL1, NDE1, ATP2B4, TNFRSF21, NTF4, TPM3, ZDHHC5, WNT7B,
PIEZO1, CAPN1, SACK1H, CANT1, RIPK2, PPP1R18, SNX33, TNFRSF1A, OTX1, MLPH, RNF39, TMEM63B, SHC1, TOR4A, TPD52L2, UNC93B1, AXL, SYNJ2, BID, REEP4, ELOVL1, SERINC3, FAM110A, WASF2, TMEM54,
CMTM1, RP11-321N4.5, ARPC2, SEC16A, LPAR5, FOXA1, STYK1, SLC71A2, RUNX1, TOR1B, ARHGAP27, AC093162.5, SLC25A43, TRIM32, IQGAP3, KRT7, IL4R, SLC2A1, TUFT1, INSYN2B, GS1-124K5.12, ETV3, IRAK2, SLC35C1, ZC3H12A,
PIGT, PABPC4, TMEM43, TCIRG1, NHSL3, ADGRE5, SBNO2, MEAK7, DUX4L50, MAPK13, AFAP1, MICAL2, PLAUR, BMAL2, C17orf67, MOCOS, SLC35A2, KLF5, SERPINB8, PDLIM1, HDGF, CORO2A, GTPBP2, PXN, IKBKE,
ZNF217, PHLDA1, B4GALT5, PLXNB3, PEA15, TNK1, FXYD5, PPP1R3D, EDARADD, PLEKHM1, GPAT2, ASCC2, RP13-39P12.2, FLNB, ALG3, IER5, S100A11, EDEM1, FOSL2, UBALD2, STK10, SSH3, PKP3, E2F8, C22orf23,
DUSP10, RXRA, LARP4B, CLIC3, TSPO, TUBA1C, EMP1, ADAM8, PPARD, DDA1, SLC10A3, SEC61A1, GALNT2, RNF4, ASAP1, SMAD3, FRMD6, TRIM16, CLMB, TAPBP, PHLDA3, TOMM34, SHKBP1, ITGA3, COTL1,
DTX2P1, S100P, WSB2, RGS19, FOXQ1, ADGRF4, EHBP1L1, STK38, ACTL10, RAI1, CNOT12, MCIDAS, NECTIN1, SPAG1, CDC42BPG, PLCD3, AC090094.1, SERINC2, GPD2, HK2, ADORA2B, KLF16, TMEM87B, SEMA7A, FBXL6,
GNA15, ZDHHC18, LY6K, MTF1, SH3BP1, SF3B4, HMGA1P1, AMIGO2, PACS1, GMEB2, SPATA32, FBXO41, ZBTB2, HIVEP2, SLC29A3, AC008268.2, SNX18P7, CDKN1A, ITGB4, MAMLD1, ATP2A2, SHISA5, MBOAT1, CRYBG2, RP11-49I11.2,
PANX1, ARHGEF2, HNRNPA1P33, SPATA2, GCN1, OXTR, DIAPH1, CARD11, RP11-512M8.5, ANKRD52, CCDC6, KRT8, RARG, CGB8, DUSP4, LIMK2, SAP130, SLC25A24, RAB35, ACTN4, B3GNT3, GBP2, PGM2, DAMA-236L13.20, TMEM165,
DPP3, CAP1, CHPF2, WNT10A, ADRB2, SACK1D, GPR87, PTK6, USP7, TNFAIP2, ZNF319, INPP1, RBBP8NL, PSMD2, PPP6R1, NFKB1, SLC52A2, PIK3C2B, KPNA7, ETV6, ZNF385A, RP13-104F24.3, MED15, RUMY3

Transcription factor: ELF4 (E74 like ETS transcription factor 4)
